cataract 20 multiple types
Homo sapiens, Alliance of Genome Resources disease annotations

A cataract that has material basis in heterozygous mutation in the CRYGS gene on chromosome 3q27.

Identifier: DOID:0110240
Synonyms: CTRCT20
Parent terms: is a autosomal dominant disease; is a cataract
Evidence codes: IAGP association of genotype and phenotype; IEA electronic annotation

Associated genes (1):
- CRYGS (crystallin gamma S): implicated, IAGP | implicated via orthology, IEA based on Crygs (Mmu)
